# BL9430 (C7orf20)

Organism: Homo sapiens
Source: Harmonizome dataset NURSA Protein Complexes
Set type: protein complex
Association: protein-protein complex associations by identification of protein in complex recovered using IP-MS
Measurement: protein complex by immuno-precipitation followed by mass spectrometry

Genes (170):
ABCB4, ABLIM2, ACTG1, ACTL6A, AHNAK, ANLN, APBB1IP, ASAP2, ASCC3, AWAT2, BLM, CCAR2, CCNT1, CDC5L, CDK5, CHM, CIT, CLCF1, CNOT12, CPSF1, CPSF2, CPSF3, CPSF4, CSK, CSTF2,
CYCS, DDB1, DDX21, DDX41, DDX5, DHRS9, DKC1, DLAT, DLST, DRD1, DSG1, DSP, EEF1A1, ENPP2, ENPP5, EPRS1, ERCC1, ERCC4, EXOSC1, EXOSC10, EXOSC2, EXOSC9, FHL3, FIP1L1, FLNA,
FRMPD3, FXR2, GAPDH, GARS1, GFPT1, GNL3, GTF2I, GTF3C2, GTF3C3, H2BC10, H4C1, HDAC1, HNRNPK, HNRNPM, HNRNPU, HSP90AB1, HSPA1A, HSPA1L, HSPA5, HSPA6, HSPA8, HSPB1, JUP, KIF23, KPNA5,
LMNA, MAGEH1, MAST3, MATR3, METTL3, MKI67, MLX, MORC3, MTHFS, MTREX, MYH9, NAT10, NDRG1, NFIB, NFIC, NMI, NOP2, NUCLEOLIN, NUMA1, OMA1, P4HA1, P4HB, PCBP1, PCBP2, PCMT1,
PCMTD1, PDIA4, POLDIP3, PRDX2, PRPF19, PTBP1, RAB37, RBBP4, RBM25, RBM26, RBM39, RFC2, RFC4, RFC5, RIF1, ROCK1, RPL10A, RPL11, RPL7, RPLP0, RPLP2, RPS2, RPS3, RPS3A, RPS4X,
RPS8, RUVBL1, RUVBL2, SART3, SHTN1, SLC15A2, SLTM, SLX4, SNX25, SORT1, SRRM2, SRSF7, STON2, STRN4, STX2, SYMPK, SYNCRIP, SYNE2, TARDBP, TBL3, TCOF1, TDRD10, TOP2A, TOP2B, TOP3A,
TRIM21, TRIP13, TUBA1C, TUBA4A, TUBA8, TUBB, TUBB3, TUBB4B, TXNRD1, UBC, UBN2, UBQLN1, UPF3A, VIM, WDR33, WTAP, ZEB1, ZFC3H1, ZNF655, ZSWIM9
